Pathway: Signaling events mediated by PRL
Species: Mus musculus
Database: NCI-Nature Pathway Interaction Database, Enrichment Map gene sets
Note: members projected from human orthologs

Genes (22):
- Agt (angiotensinogen)
- Atf5 (activating transcription factor 5)
- Bcar1 (breast cancer anti-estrogen resistance 1)
- Ccna2 (cyclin A2)
- Ccne1 (cyclin E1)
- Cdk2 (cyclin dependent kinase 2)
- Cdkn1a (cyclin dependent kinase inhibitor 1A)
- Egr1 (early growth response 1)
- Itga1 (integrin alpha 1)
- Itgb1 (integrin beta 1 (fibronectin receptor beta))
- Mapk1 (mitogen-activated protein kinase 1)
- Mapk3 (mitogen-activated protein kinase 3)
- Ptp4a2 (protein tyrosine phosphatase 4a2)
- Ptp4a3 (protein tyrosine phosphatase 4a3)
- Rabggta (Rab geranylgeranyl transferase, a subunit)
- Rabggtb (Rab geranylgeranyl transferase, b subunit)
- Rac1 (Rac family small GTPase 1)
- Rhoa (ras homolog family member A)
- Rhoc (ras homolog family member C)
- Rock1 (Rho-associated coiled-coil containing protein kinase 1)
- Src (src proto-oncogene, non-receptor tyrosine kinase)
- Tuba1b (tubulin, alpha 1B)
